Organism: Homo sapiens
Source: miEAA, NPInter precursor

microRNAs (1):
- hsa-mir-320a

microRNA set: ZFP64
